Organism: Homo sapiens
Source: Gene Ontology annotations
Aspect: molecular function
Evidence codes: EXP inferred from experiment; IEA electronic annotation

Genes annotated directly (1):
- JMJD4 (jumonji domain containing 4): enables, EXP PMID:24486019; IEA

GO term: peptidyl-lysine 4-dioxygenase activity
Catalysis of the reaction: protein L-lysine + 2-oxoglutarate + O2 = protein 4-hydroxy-L-lysine + succinate + CO2.
Identifier: GO:0106156
Parent terms: is a 2-oxoglutarate-dependent dioxygenase activity; is a catalytic activity, acting on a protein
